Organism: Homo sapiens
Source: miEAA, miRTarBase mature

microRNAs (1):
- hsa-miR-106b-5p

microRNA set: CABP2
